Organism: Arabidopsis thaliana
Source: Gene Ontology annotations
Aspect: cellular component
Evidence codes: IBA biological aspect of ancestor; IDA direct assay; NAS non-traceable author statement

Genes annotated directly (29):
- SEC3A (exocyst complex component sec3A): located in, IDA PMID:27516531
- ANX1 (Malectin/receptor-like protein kinase family protein): located in, IDA PMID:19736323
- AT1G03050 (ENTH/ANTH/VHS superfamily protein): located in, IDA PMID:30272028
- AT4G02650 (ENTH/ANTH/VHS superfamily protein): located in, IDA PMID:30272028
- EXO70A2 (exocyst subunit exo70 family protein A2): located in, IDA PMID:32391581
- AT5G16500 (Protein kinase superfamily protein): located in, IDA PMID:23684977
- AT4G33970 (Leucine-rich repeat (LRR) family protein): is active in, IBA | located in, IDA PMID:38877792
- ABCG28 (ABC transporter family protein): located in, IDA PMID:31152136
- AT5G49680 (SABRE-like protein): located in, IDA PMID:14675453
- ARO1 (armadillo repeat only 1): located in, IDA PMID:18931021
- AGP23 (arabinogalactan protein 23): is active in, IBA | located in, IDA PMID:39585983
- AT5G64180 (tropomyosin): is active in, IDA PMID:40240780
- AT5G36925 (uncharacterized protein): located in, IDA PMID:25593351
- RABA4B (RAB GTPase homolog A4B): located in, IDA PMID:15155878
- AT3G02810 (Protein kinase superfamily protein): located in, IDA PMID:23684977
- PRK6 (Leucine-rich repeat protein kinase family protein): is active in, IBA | located in, IDA PMID:26961657
- RHD4 (Phosphoinositide phosphatase family protein): located in, IDA PMID:19208902
- PMEI2 (pectin methylesterase inhibitor 2): located in, IDA PMID:17971035
- SGP2 (Ras-related small GTP-binding family protein): located in, IDA PMID:19123141
- PRK3 (Leucine-rich repeat protein kinase family protein): is active in, IBA | located in, IDA PMID:35861414
- VAMP726 (vesicle-associated membrane protein 726): located in, IDA PMID:37805949
- AT5G60930 (P-loop containing nucleoside triphosphate hydrolases superfamily protein): is active in, IDA PMID:40444893
- ICR1 (interactor of constitutive active rops 1): is active in, IBA | located in, IDA PMID:19825600
- ALA3 (aminophospholipid ATPase 3): located in, IDA PMID:32817253
- ANX2 (Malectin/receptor-like protein kinase family protein): located in, IDA PMID:19736323
- EXO70A1 (exocyst subunit exo70 family protein A1): located in, IDA PMID:18492870
- SYP131 (syntaxin of plants 131): located in, IDA PMID:37805949
- RABA4D (RAB GTPase homolog A4D): located in, IDA PMID:19208902
- PMEI1 (pectin methylesterase inhibitor 1): located in, NAS PMID:17971035

Genes annotated directly: is active in, IBA (4):
RIP4 AT3G19020 AT2G15880 AT1G49490

GO term: pollen tube tip
The region at growing end of the pollen tube cell, where polarized growth occurs.
Identifier: GO:0090404
Parent terms: is a growing cell tip; part of pollen tube
